Gene set: TG(24:0/18:3(9Z,12Z,15Z)/18:4(6Z,9Z,12Z,15Z))
Species: Homo sapiens
Database: Harmonizome dataset HMDB Metabolites of Enzymes
Link: http://www.hmdb.ca/metabolites/HMDB47575
Set type: metabolite
Association: protein-metabolite associations by manual literature curation
Measurement: association by literature curation

Genes (34):
PLB1, CPT2, LIPE, LIPF, P4HB, DGAT1, CPT1A, APOA1, APOB, PNLIPRP2, MTTP, PNLIPRP1, LIPG, LIPA, LPL, CD36, CES1, CETP, APOA5, APOE, APOA4, APOC3, LIPC, DGAT2, MGLL,
PNPLA3, CPT1B, MOGAT3, MOGAT2, PNLIP, SLC27A1, CEL, MOGAT1, PNPLA4
